Yy1 (YY1 transcription factor) (part 3 of 4)
Mus musculus, TFLink, small- and large-scale evidence

Targets, continued:
Igkv14-100, Lars1, Gpaa1, Pus3, Gm21992, Ncan, Zfpm2, Peg3, Plch2, St8sia6, Msl3l2, Smarcc1, Pdzd8, Numa1, Rac3, Copa, Spry4, Slc25a32, 2810408A11Rik, Nog, Cln5, Lrrc51, Gpr180, Prpf39, Ctdnep1,
Dock6, Bloc1s2, Ism1, Pim3, Nucb2, Ptprm, Zscan30, Tsr2, Trim17, Nudt13, Ints12, Resf1, Hdac4, Chchd1, A930004D18Rik, Prim1, Wap, Fgfr4, Zbtb20, Anapc4, Ing5, Tmem256, Trav6-3, Pcif1, Cfdp1,
Ankdd1a, Zfp112, Alyreffm1, Sec61a2, Dnajc16, Gins1, Oxct1, Tmx4, Jup, Dusp11, Cog1, Hnrnpa1, Hcfc2, Fgf3, Lep, Kpna7, Taok3, Pcmtd1, Epg5, Vps39, Mmgt2, Slc35b2, Prkdc, Dpysl3, Tmem106a,
Fam168b, Med12l, Dedd2, Serf1, Ggps1, Zfand2b, Zfp622, Arhgap31, Cacng6, S100a11, Rnf17, Eri3, Shisal2b, Ptges2, Cd160, Sgf29, Or2f1b, Mmp24, Plekhg1, Cacnb1, Dgke, Egr2, Ccdc93, Rnf38, Abi1,
Nf1, Capn3, Tex264, Akr1b1, Ctsb, Fam120a, Hrh3, Vps9d1, U2af2, Vti1b, Drc4, Snrpa1, Hsd17b6, Htra3, Ppm1n, H2-Ea, Psmd13, 4931422A03Rik, Fra10ac1, Fkbp6, Ctdsp2, Psmc2, Tmem170, Pex3, Dipk1c,
Grm6, Tlcd4, D930048N14Rik, Dedd, Mfn1, Itga3, Zfp280b, Papss1, Tmtc4, Ocrl, Zfp1006, Med9, Fam241a, Prss38, Daxx, Virma, Aebp2, Wipf3, Piezo2, Eya1, Ttc39a, Prps1, Coch, Ppp1r12a, Glt8d2,
Chchd5, Rab33b, Cdadc1, Gmfg, Itgb5, Dnajc19, Cope, Eif4enif1, Cstf2t, Casc3, Atp8b3, Trim9, Rpf1, Tbc1d24, Synrg, Snrnp48, Ihh, Wdr35, Dcaf6, Mapkapk5, Phyhd1, Zfp617, Cuedc2, Synj1, Dnaaf1,
Fstl3, Tor1aip2, Fam78b, Adam5, Gars1, Slc25a43, Usp2, Dclre1a, Ccdc158, Icam2, Secisbp2l, Tcfl5, Nkx2-5, Foxh1, Rgs9, Auts2, Naa35, Dlc1, Gmeb1, Lgals4, Ropn1l, Smc4, Phf8, Ambra1, Gm11077,
Polr1has, Lsm14a, Trim59, Rtn1, Cd24a, Nus1, Ckmt1, Mettl28, Gpr107, Rab11fip2, Cenpo, Ccne1, Ppan, Zfp367, Far2, Pkdcc, Glmn, Klhl28, Etv3, Camsap2, Rilpl1, Gps1, Gm20390, Cyp1b1, Slc7a1,
Prpf6, Kiz, Nefh, Arhgap18, Dctn6, Afdn, Ino80c, Prss27, Zer1, Tmem130, D630045J12Rik, Bcl10, Parp6, Fh1, Gm43720, Spint1, Tab2, Pias3, Moxd1, Atp2b4, Efna2, Rimbp2, Actr1a, Snap47, Srsf6,
Cables1, Arhgef28, Ktn1, Tmed8, Zfp236, Nat2, Glo1, Pgls, Slc6a11, Vangl1, Slc25a35, Echdc2, Ackr4, Nol4, Rab18, Epop, Utf1, Zfp384, Zfp786, Pip5k1c, Tatdn2, Liat1, Ccn1, Rbx1, Dtwd1,
Vdac3, Mcidas, Rprd1a, Gm10203, Cldn20, Pdp2, Elk4, Kctd17, Fbxo7, Zyg11a, Ppp1r35, Lrrc58, Amigo3, Slc25a4, Tmem141, Mbd2, Gm20518, Ptprk, Dclk3, Csmd3, Dcun1d5, Mylpf, Ttc14, Traj23, Vps37a,
Cfap69, Pemt, Phkg1, C1s1, Limk1, Gpatch8, Vmn1r4, Itih5, Pla2g2c, Nipbl, Pafah1b1, Spidr, Emc1, Gm10308, Slx1b, Syne1, Ttc34, Fuca1, Acadm, Cpne8, 4930579F01Rik, Ctsd, Coro6, Clpx, Peak1,
Mrpl37, Mb21d2, Pym1, Tmem237, Zfp341, Ubxn6, Acd, Stam2, Hivep2, Dnttip1, Gpr156, Sgpp2, Pin4, Mterf1b, Hhipl2, Txnl1, Tex30, Dnah17, Gskip, Prkacb, Prcc, Bri3bp, Uck1, Skap1, Ube2a,
Rnf20, Txlna, Tmem14c, Ola1, Top2a, Bet1l, B9d1, Romo1, Plcxd2, Tfe3, Slc9a1, Ap3m2, Syngap1, Cxcl11, Ppp2r5b, Nadk2, Stk16, Tmed5, Dgkz, Ttc7b, Thbs4, Pcdhga10, Atosa, Otud6b, Cmpk1,
Pomgnt2, Htr5b, Gm5089, Smim20, Pdcd6ip, Ctu1, Dusp18, Hoxd13, Ccdc57, Disp3, Snapin, Fdxacb1, Poldip2, Rictor, Eif4ebp2, Scd1, Il1r1, Gabrb3, Kcna4, Ripk2, Ankrd50, Pygl, Hacd1, Chrna3, Kat5,
Hdac11, Dagla, Cyb5r3, Srd5a2, Rundc3a, Mapk3, Ttc38, Arvcf, Atg16l1, Zfp974, Fam76b, Drc7, Kansl3, Nit1, Dcph1, Zfp811, Parl, Abcc10, Mdc1, Muc1, Elovl5, Rtl8c, Kcp, Gpam, Meaf6,
Ypel5, Tuba3a, Mrps33, Pcbp2, E2f8, Bpnt2, Nploc4, Foxk2, Shc4, Kcng1, Sdc4, Ccdc136, Ctns, Tmem59l, Vma21, Bola1, Osbp2, Clstn1, Krcc1, Morc2a, Dmwd, Zfp185, Prxl2b, Ppt1, Crb1,
Ric8a, Slc25a28, Pcolce, Mcm6, Myo9b, Nmnat2, Triml2, Itgb1, Gpn2, Klf4, Mov10l1, 2810021J22Rik, Zfp213, Pxmp2, Fam174b, Aga, Nasp, Nudc, Ak1, Urm1, Stard9, H2-Q7, Smg5, Rab40b, Csk,
Enpp5, Rybp, Eif4e, Zfp2, Plscr3, Tmed4, Id1, Syf2, Epn3, Cd59b, Vps33b, Eif4g2, Nol7, Ankrd12, Notch4, Zfp85, Zfp773, Plcl2, Tlr5, Vdr, Tmem87b, Cnn3, Mrps15, Yif1b, Noazfp,
Tiam1, Lhpp, Ift25, Zgpat, Arhgef11, Lgr6, Ncdn, Gpn1, Ctnnd1, Actn1, Agpat2, Dyrk1b, Tgif2, Wwp2, Sh3bgrl3, Foxi3, Pa2g4, Eef1akmt4, Pank2, Ptpn3, Rmi2, Mecr, Ypel3, Rab2b, Pdgfd,
Nme7, Cyrib, Cox10, Map3k11, Ran, Togaram1, Plxnc1, Cripto, Vsir, Rex1bd, Actr10, Fhip1b, Inpp1, Knl1, Acsf2, Qtrt2, Msl3, Cnnm1, Eloc, Irak3, Setd1a, Hmgb1, Zscan12, Jtb, Eno3,
Ece2, Dnajc9, Dcp1a, Akr1b10, Rad9a, Usp30, Vps18, Slc60a2c, Rpl27a, Vmp1, Lefty1, Trip6, Ilf2, Mlxipl, Nckap1l, Hoxa10, Polr1h, Pls3, Cd2, Tfam, Dennd11, Gtf2h5, Bbs10, Sipa1, Arhgef15,
Scn2a, Arhgdia, Tcf3, Gfpt1, B3galt6, Prpsap1, Hnrnph1, Sycp3, Ppm1f, Suco, Mknk1, Gpatch2l, Ribc1, Ctxnd1, Ddx51, 2210016L21Rik, Dusp8, Myo15b, Dnm1l, Tubb2a, Top6bl, Atm, Tnfrsf25, Spag16, Grhl2,
Slc38a3, Ankrd54, Siah2, Calhm2, Pkm, Grk3, Inha, Tmem178, Ecel1, Fez1, Sult2b1, Sfxn1, Wbp1l, Zdhhc20, Bcdin3d, Dlgap3, Hnrnpk, Ptov1, Tnfaip2, Pax9, Rab5a, Pcyox1l, Vrk1, Ccnjl, Mea1,
Mpp1, Serpini1, Ydjc, Slc26a8, Slc37a4, Atic, Emc6, Uhmk1, Fzd6, Slc66a1, Tshz1, Klhl35, Rps24, Acvr1b, Slc5a4a, Pkig, Sgo2, Rin2, Cpsf7, Mtx3, B230104I21Rik, Ubtd1, Mxra7, Fzd8, Adam11,
Phospho1, Insyn1, Nprl3, Wdr46, Sec61b, Htr5a, Apoa1, Gm10644, Eif2ak2, Prkd1, Scrn2, Mettl17, Ascc2, Dek, Cirsr, Tcf7, Pgrmc1, Slc7a10, E130114P18Rik, Crlf2, Eif4a1, Mlf1, Cep131, Spcs1, Chd9,
Chst8, Cbarp, Mertk, Nampt, Dmap1, Spaca9, Spata13, Gucy1a1, Vma12, Prkd3, Lif, Samtor, Hyi, Ctnna2, Tm7sf3, Trim25, Erbb3, Garem2, Lrp6, Stard3, Anxa2, Zscan21, Rhobtb1, Ndufb5, Glrx5,
Morn1, Gria2, Neurog1, Matk, Nkx2-9, Nrm, Ccdc177, Tmem223, B4galt7, Dlg3, Hpn, Adam15, Fbxw10, Iqcf3, Msantd2, Zscan22, Fam199x, Pfdn5, Pld3, Smco4, Prr14l, Tarbp1, Psmd8, Zfp750, Dhx34,
Pkib, Rsl1, Hdhd5, Rnase4, Kcnip4, Atosb, Hsd17b7, Psmc5, Cdk9, Mgat4f, Zfp334, Hsd17b4, Dnai3, Sox8, Ptpn11, Zfp938, Hsf4, Bbs1, Dmrta2, Mmp25, Cdh1, Cdh13, Iqce, Rpl14, Tle5,
Fosl2, Cep55, Siral2, Yipf5, Mgarp, Snx27, Cacul1, Mif4gd, Ppt2, Gm28036, E2f1, Smyd5, Tep1, Phlpp1, Pdha1, Tmem19, Naa38, Hgsnat, Pck2, Fras1, Xiap, Ppa1, Spock1, Aunip, Cer1,
Pex11g, Zmym3, Thra, Zfp40, Vpreb1a, Rplp0, Gypa, Rgs2, Epha3, Picalm, Eml1, Gpkow, Tars3, Rimklb, Fam131a, Abcd1, Fiz1, Stra6, Tmsb4x, Trmt2a, Mrps28, Mars2, Klhl20, Gpc4, Stag3,
Atp5me, Mrpl16, Rerg, Traj7, Nf2, Zfhx2, Arih1, Gcnt2, Snip1, Nek9, Trip12, Zfp386, Zfp521, Pals1, Dact2, Ppp1cc, Cib1, Tsku, Spef1l, Amph, Kctd12, Kazn, Pnldc1, Becn1, Tjp1,
Macir, Spef2, Prkcsh, Pard6a, Traj24, Dtna, Nim1k, Prdm8, Rnf41, Ccdc137, Glra2, Faap100, Ptpn23, Pqbp1, Or4e2, Zfp345, Taf15, Lin28a, Me2, Vpreb1b, Tnik, Brpf1, Cfap36, Cep57l1, Taf9,
Zfp575, Gm5468, Stat5b, Pdia5, Pcbp3, Atp11c, N4bp2l2, Ntan1, Calcrl, Wrap73, Pax7, Rnf185, Slc30a3, B3gat1, Grik4, Maml3, Dpm2, Tbc1d9b, Ccdc66, Brd8, Npas2, Nudt5, Atp11b, Acp6, Spg11,
Smpd4, Mtmr11, Hnmt, Cdc42bpa, Adamts9, Zfp949, Rft1, Edc4, Csnk1d, Nwd1, Rbpj, Sox11, Slirp, Rnps1, Bnip3, B3gat2, Mfge8, Senp1, Sppl3, Lhfpl5, Bloc1s6, Pomp, Zfp764l1, Btbd18, Kntc1,
Atf7ip2, Slc39a9, Ythdf1, Ap2m1, Kif21b, Ncor2, Acvr2b, Lamb3, Bmp8b, Mrps7, Rxylt1, Ly96, Rmp64, Snhg16, Sestd1, Ubr1, Dsp, Gm27029, Idnk, Dzip1l, Sav1, Bcl2l2, Hagh, Mctp1, Sap30bp,
Cbll1, Tbxas1, Rer1, Ogt, Herpud2, Tmprss7, Taok1, Ndufaf5, Nif3l1, Scamp3, Dok7, Fgf2, Exosc9, Chmp3, Erich3, Tln1, Slc25a16, Tomm7, Hmox1, Exosc8, Cd2bp2, Gpr146, Fbxo2, Nsl1, Nle1,
Rhox13, Fbxl9, Cyb561a3, Stim1, Tigd3, Cdk1, Zpbp, Eif2ak1, Pgrmc2, Tank, Timeless, Nr4a2, Natd1, Stxbp1, Slco2a1, Snx5, Nmt2, Mme, Kdf1, Cntfr, Sorbs3, Tmprss12, Mrtfa, Klhl34, Snx17,
Rrn3, Snn, Hoxd9, Cep295, Dynlt2b, Gm5447, Pianp, Tpm2, Tbl1xr1, Tnfrsf11a, Creg1, Mcm3ap, Sgms1, Gid4, Zfp809, Usb1, Katna1, Col25a1, Il12b, Brd3, Purg, Tram2, Sccpdh, Slk, Larp1b,
Gm42878, B4galnt4, Dhrs7, Ube2k, Susd6, Scg3, Atp6v1c2, Tuba1c, Exoc6, Zfp580, Adgre5, Acin1, Hsd17b11, Dok1, Mad1l1, Anxa4, Ciao3, Cep135, Ubap1, Foxn3, AW554918, Mtx2, Ehmt1, Bbs7, Brf1,
Ercc6l, Nkx2-2, Tet3, Dnajb14, Dnajc5g, Trappc12, Zfp128, Dazap2, Cacna1e, Sanbr, Dohh, Erh, Lrrc47, Coq9, Six5, Bloc1s5, Tcof1, Slc60a1, Kif15, Mmaa, Rad51c, Hspd1, Kansl1l, Spag6, Bora,
Dixdc1, Slc20a2, Kif18b, Kyat3, Zap70, Rnf32, Mrpl50, Prmt5, Ggn, Qdpr, Uqcc5, Snx8, Dicer1, Mt1, Slc4a3, Tgfa, Aars2, Ptpn5, Sack1e, Smoc2, Tgtp1, Dync2i1, Adamts14, Smim5, Rpl17,
Uimc1, Abitram, Rps27a, Pacsin3, Bcas3, Nmbr, Stap2, Mrpl48, Sugp1, Psmf1, Tnc, Icam4, Erp29, Dmd, Mdm2, Smpd1, Nup62cl, Mapkapk3, Polr3d, Thoc7, Dis3l2, Scrt2, Tmem44, Gpr176, Spats2,
Gdf10, Dlgap5, 1700001O22Rik, Tbx3, Efhd1, Pigp, Pglyrp1, Pfkfb1, Cadps2, Slmap, Trmt9b, Pabpc1l, Mall, Slc13a2, Nsun2, Zng1, Tifa, Mrpl18, Pafah2, Cdkal1, Plcg1, Cfap53, Guk1, Tpgs1, Mad2l1bp,
Sdhb, Kcnj2, Sdha, Slc12a6, Myadm, Tmem267, Tcea1, Ccdc12, Med6, Plaa, Abca2, Rnf115, Ttc39b, Tbc1d9, Niban1, Gstm7, Acadl, Slc7a7, Rab5c, Cadm1, Tmem107, Ablim3, Tbc1d22a, Lhfpl2, Pepf,
Castor2, Vezt, Ptgds, Lin9, Ca11, Mdp1, Piwil2, Ankrd13a, Slc22a21, Pes1, Lzic, Crygd, Cyp26a1, Adcy9, Sh3d19, Ipo8, Hectd3, Zfp94, Mboat7, Rrp9, Trhde, Dock5, Chrna9, Gbe1, Dnajc27,
Zbtb22, Msh5, Pitx3, Mdfi, Crlf3, Lyplal1, Supt4a, Coq3, Polr2m, Tpd52l2, Dip2c, Cbr4, Dnhd1, Bms1, Adra1d, Snrpd1, Coa8, Npffr2, Josd2, Oga, Xrcc6, Arl5c, Zfp963, Lrrc36, Tmem120b,
Selenoo, Pex10, Dhx57, Alox12, H2ac13, Cyp27a1, Gpt2, Ctcf, Zfp628, Zfp1003, Henmt1, Galnt10, Gaa, Ercc3, Fbxo47, D2hgdh, Rbm45, Sltm, Chac2, Cep68, Ddb1, Aagab, Gm11627, Uggt2, Calhm5,
Tbx18, Ano1, Dag1, Lysmd1, Slc5a5, Phkg2, Tmem116, Arl6ip6, Ccne2, Map9, Pde8b, Cpne2, Nbr1, Ndufb11b, St3gal6, Psmd4, Pcbp4, Nmu, Aloxe3, Tubd1, Rpsa, Pinx1, Mon1b, Slc30a6, Psg16,
Trmt112, Morc2b, Kank4, 4931429L15Rik, Rfxap, Bfsp1, Slc23a2, Pcdhga7, Nacc2, Trbv12-2, Hdc, Nnmt, Tef, Prr14, Eif2s2, Pnma8a, Jun, Ccdc59, Rpusd3, Adat3, Frg1, Mapk11, Kctd3, Zfp142, Tmco6,
Itpr2, Wdr1, Noc3l, Gtpbp2, Slc38a10, Fkbp11, Foxa3, Preb, Carmil1, Gopc, Fnbp4, Cfap52, Vat1l, Pomt2, Mroh6, Ifitm6, Elmo1, Maff, Exd1, Zbtb3, Rabgap1, L3hypdh, Blzf1, Sh3bp5, Pfkm,
Vwf, Pcdhb16, Rogdi, Cfap97d1, Abcb6, Spag7, Pofut2, Moap1, Ascc3, Xpnpep1, Prss21, Ddx4, Ttll13, Gprasp3, Ankrd27, Tigar, Slc25a25, Gmppb, Heca, Timm8a2, Zfp708, Thg1l, Fem1c, Tmtc2, Lrrcc1,
Ece1, Srek1ip1, Pnpla2, Rubcn, Suclg1, Alg10, Pld6, Lrriq4, Ggcx, 3110070M22Rik, Gatad2b, Pla2g15, Epn2, Rprd2, Calcoco1, Robo3, Padi4, Nop10, Arl6ip4, Fcsk, Tnfrsf1b, Trim67, Zfp850, Aldh3a2, Aplf,
Clp1, Aen, Tst, Kif5c, Far1, Kcnk13, Cox20, Myorg, Dennd2a, Slc75a1, Telo2, Msrb2, Ttll4, Aif1l, Grin3b, Pik3cd, Ppp6r3, Wdr83, Hsd11b2, Synpr, Usp5, BC025920, Ndufb10, Chi3l1, Cdca8,
Tpgs2, Shc2, Fxr2, Thnsl1, Abhd8, Tmem198, Ctdspl2, Panx1, Rfc2, Hoxa6, Qser1, Chm, Art3, Ric8b, Trmt10c, Ppp1r13l, Fdps, Rufy2, Grk2, Tubb5, Lipc, Mrpl19, Defb1, Lrrc3, Cox7c,
Fbxo8, Actr5, Dnajb5, Phf5a, Osr2, Csnk1g2, Sgip1, Cdc6, Smoc1, Rps7, Zc3h7a, Pgghg, Mthfsl, Hdgf, Glipr2, Gm21985, Jph3, Acads, Gtpbp1, Itpripl1, Rgl1, Foxred2, Cfap298, Rpl10l, Ccdc87,
Itm2c, Mob1a, Frrs1, Anp32b, Dpp7, Slc16a5, Rad1, Cnr1, Ctr9, Mzf1, Ppp2r2a, Ripply3, Psmb1, F2, Smim24, Phf19, Tjp2, Wdr45, Ube2g1, Tbata, Zscan29, Ppp1r3g, Dcun1d3, Uckl1, Clip1,
Nobox, Foxp1, Prkaa2, Eif1a, Gm19684, Iqank1, Timm8b, Ikbip, Asf1b, Shpk, Tbrg4, Upf1, Med24, Tsacc, Dnajc12, Mrpl39, St3gal5, Cul3, Acss3, Map3k4, AU040320, Slc25a40, Kti12, Pcdhgb1, Extl2,
Ubac1, Lbh, Ankmy1, Zfp458, Atp1b1, Drd1, Ogg1, Fyco1, Rab42, Ngly1, Slc36a1, Cnst, Gm42688, Sfxn4, Tnfsf12, Cand1, 2010109A12Rik, Npnt, Unc5b, Cic, Apaf1, Stk26, Adamts2, Agpat5, Dctn4,
Ranbp6, Tmem135, Zbtb4, Sbsn, A4galt, Nxt2, Ube2h, Cryaa, Dnajb3, Cep63, Septin3, Slc16a4, Serpinf1, Tcf4, Otud4, Gdf11, Tbc1d17, Clic4, Zfp282, Slc25a36, Osbpl8, Cyb5r2, Evc2, Fam219a, Tbc1d32,
Hivep3, Med15, Zfand1, Agbl4, Cert1, Abca17, Plekhf2, Man2a1, Ca5a, Zfp932, Gtf2f1, Nfatc3, Asb8, Pidd1, Vcf1, Hbs1l, Scg2, Pofut4, Med29, Cldn22, Slc22a4, Arid4b, Mtln, Cep120, Six1,
Poc5, Abhd12, Ap3b1, Ehd4, Ctbs, Fmnl3, Spns3, Psma5, Txndc16, Ckap2, Eif4g1, Rsf1, Ttyh1, Pigk, Taf5, Them5, Mycbp, Pgm3, Hycc1, Catsper2, Zscan10, Zfp329, Slc19a3, Pigb, Cep89,
Hoxd4, Ccdc122, Cd80, Capn7, Tmem94, Phf21a, Mcm7, Lama1, Gatd3a, Rbm12b1, Acoxl, Slc38a4, Calm2, Spata33, H2aj, Akr1e1, Hdlbp, Dnaaf11, Tpd52, Mindy1, Tmem68, Plekha7, Sbno2, Errfi1, Ift52,
Ppp2r5e, Arl3, Zhx1, Syndig1, Cfap184, Ccnk, Shq1, Mrps9, Glud1, Rsl1d1, Pwwp2a, Srsf9, Slc27a2, Vwa5b1, Mettl16, Stradb, Ticrr, Taf5l, Zfp362, Zfp146, Bcl2l14, Snw1, Gcat, Tomm20, H2bc7,
Zyx, Opa1, Zfp93, Gtf2e2, Atp5mc2, Pafah1b2, Isoc2b, Ift88, Septin7, Clcn1, Lrrc49, Szrd1, Gm20509, Mettl8, Adipor2, Sufu, Dcun1d4, Socs6, Vps8, Cops8, Ccnl1, Hikeshi, Tgm2, Ppfibp2, Tmtc1,
Slc15a1, Wasl, Col11a1, 5730522E02Rik, Prrc1, Ift80, Fam91a1, Zfp784, Dnajc4, Gde1, Sorbs2, Mga, Rps18-ps6, Slc34a3, Scn8a, Dlk1, Fam193a, Morc3, Triap1, Egln2, Cdc42, Slc5a6, Kdm4a, Sort1, Zfp672,
Rara, Dusp22, Rbm39, Cdc42ep5, P2rx5, Cpped1, Tiprl, Armc1, Mapda, Mitf, Ppdpf, Elapor2, Pigq, Adnp, Rnf121, Nudt18, Tlcd3a, Max, Cd200, Kansl2, Abcg2, Gabarapl2, Rpgrip1, Adam1b, Nlrc3,
Tcp11, 3300002I08Rik, Mrpl57, Cav2, Ube2d1, Dclk2, Gng5, Nfkb2, Prelid3a, Mix23, Zfp954, Socs7, Snx9, Akna, Eme1, Prnp, Nup155, Ctnnal1, Igbp1b, Tars1, Tent4b, Zfp980, Ddx6, Rnf227, Arl11,
Elovl2, Bcam, Znhit1, Zfpl1, N4bp1, Armcx5, Orai1, Ext1, Ddit3, Mrpl22, Mrps27, Pcmtd2, Mrm2, Card10, Slc38a1, Tubb2b, Chst15, Dusp16, Glg1, Sf3a1, Carf, Zfp174, Rps15a, Smarcd3, Naa20,
Prss16, Rap1gap, Nacc1, Ccz1, Cenpi, Tmpo, Plekho2, Ccdc146, Kremen2, Trp53i11, Trabd, Ift56, Dclre1b, Pde6d, Ap5z1, Dusp7, Ndufab1, Gpr75, Ramac, Rnf128, Gm11116, L1td1, Tm2d1, Col23a1, Asb15,
Plcb1, Cpeb3, Park7, Fxn, Tpra1, Cul4a, Hfe, Vav1, Slc7a14, Fanci, Fuom, Mtfp1, Sec14l1, Brat1, Ing4, Kbtbd8, Slc25a3, Nck1, Gm28044, Zbtb8os, Rims2, Atad3a, Eif4g3, Zkscan1, Psap,
Tnfrsf1a, Tmem97, Depdc7, Lsm14b, Plekhh3, Acvr1c, Zbtb7c, Hcfc1, Vdac2, Chchd4, Sgtb, Pfdn1, Jak3, Qtgal, Chrnb4, Med30, Umad1, St6gal2, Hnrnph3, Rfwd3, Npat, Tacc1, Pdk1, Tmem259, Gtpbp4,
Gm11444, Pth1r, Ube2b, Bcas1, Dnajc10, Phf24, Tceal5, Yeats4, Gnb4, Rph3a, Gm9922, Pcdh7, Tfpi, H2ac7, Lag3, Rxrb, Abcf1, Katnip, Slc52a3, Asic1, Pop5, Def8, Rrp15, Gtf2f2, Adpgk,
Tollip, Tefm, Ankrd13d, Fcor, Ctnna3, Polr1c, Spata2, Uba7, Nudt14, Atl2, Slc1a3, Pkd2l2, 4933428G20Rik, Cep162, Atpaf2, Timp4, Orc3, Prdm2, Nkx2-4, Aste1, Hspg2, Grb14, Aqp2, Wfdc15a, Gm10717,
Triobp, Cog7, Fbxo24, Aamdc, Ap5b1, Taf9b, Cdkl4, Midn, Acat2, Stambpl1, Baiap2l2, Septin2, Rbpjl, Slc3a2, Schip1, Praf2, Ptma, Narf, Ep300, Trnt1, Adcy7, Hook1, Hoxc9, Slc25a39, Ap3b2,
Lrrc27, Kcnab3, Nr6a1, Sec24b, Usp53, Acy1, Panx2, Miox, Ccnb2, Bnip2, Btc, Gpr139, H2-T24, Gm29609, Gdi1, Dgkq, Etnk2, Cacna1b, Med8, Psma6, Atp10a, Abi2, Exoc5, Arhgap30, Usp11,
Degs2, Pdlim5, Mpc2, Ube2l3, Misp, Naa15, Phykpl, Mpp3, Terf2ip, Nhs, Hap1, Brap, Axin2, Gal, Slc43a3, Vps37c, Rassf4, Tex54, Rab39a, Amacr, Tmem106b, Tmem230, Foxq1, Rbp4, Fam78a,
Otx2, Mrpl11, Dlg2, Elp3, Sap25, Dapp1, Lrwd1, Slc17a5, Cd1d1, Exosc3, Tnpo2, Vps25, Vwa3b, Prrg1, Lonp1, Atp6v0e2, Tirap, 4930524J08Rik, Wdr4, Rab1a, Pde9a, Stil, Apobr, Cenpp, Xpo4,
Trim46, Rcor2, Eng, Rpl31, Lsm4, Wdr26, Ckap2l, Mims1, Rpl39l, Cercam, Gmds, Lrp1, Ahnak, Mtfr2, Zdhhc17, Rexo1, Rab24, Zfp273, Unc119, Cnot1, Ugp2, Slc45a3, Trpc6, Pyroxd2, Dmac2l,
Tfb2m, Smim17, Mrnip, Col6a2, Xlr3b, H2ac15, Xylt2, Tmub2, Ttpa, Lrrc9, Rpl22, Tmsb10, Prrc2a, Irag1, Rab30, Arid5b, Acer2, Ntn1, Dmxl2, Nek2, Nod1, Lat2, Kifc3, Ehd3, Nedd9,
Mllt10, Fsd1, Ccdc88c, Kif7, Lepr, Arf1, Idi1, Nrf1, Tbp, Tmem171, Cdc14b, Sirt2, Esam, Sh2d4b, Enoph1, Kifc2, Capn1, Diras1, Stx7, Tfdp1, Pdgfra, Cblb, Dnaaf5, Slc26a6, Ppp1r26,
Aph1b, Dnah7c, 8030474K03Rik, Nisch, Foxk1, Clptm1l, Sin3b, Trbv31, B4galt4, Ndufs5, Insl3, Mrps5, Thop1, Dcp1b, Hmcn1, Prmt8, Tbca, Gm19426, Zfp959, Shoc2, Imp3, Ccnb1ip1, Zfp664, Rere, Klf13,
Galnt12, Idh2, Pax1, Atp6v0a4, Asphd2, Ccdc77, Mrpl52, Hoxa7, Slc24a4, Gcnt4, Zfp579, Apod, Tns1, Zfp808, Pnkd, Epas1, Clps, Rnasel, Chsy3, Rapgefl1, Fundc2, Hsp90ab1, Tmem258, Mpdu1, Kirrel3,
Mrpl24, Gnmt, Atp8a1, Tmem268, Wdr48, Mrpl30, Jdp2, Mov10, Plpp2, Atraid, Shf, Slu7, Apba3, Dtx1, Bloc1s4, Armc6, Hsf1, Ptprj, Ahi1, Noa1, Dapk3, Flt3l, Atxn7l1, Hes6, Mre11a,
Tsen15, Eef1g, Parp4, Pias4, Hexim1, Snx3, Nap1l1, Itprid2, Zfp583, Cdc42ep4, Ifi30, Ccdc74a, Wfdc9, Mtmr3, Selenot, Syne4, Alg14, Mbd6, Bcar1, Ufm1, Fndc3b, Ppox, Ndufaf1, Rrm1, Zscan25,
Tubg1, Nop58, Rbbp9, Letm2, Egr4, Ubqln4, Ubb, Gpr20, Mutyh, Brd1, Pik3r4, Mbnl2, Stard6, Tbcc, Usp35, App, Zc3h12c, Smad3, Tssk3, Zfp709, Snx29, Grip1, Atg16l2, Glyr1, Eif3c,
Myom1, Hrk, Rnf139, Zfp507, Adam19, Spata4, Clcc1, Rnf208, Tmem231, Hck, Brwd1, Elp6, Rabl3, Cdc25c, Uqcc4, Celsr1, Glt28d2, Large1, Vamp5, Exoc2, Ankrd28, Casd1, Acot1, Inpp5a, Ubxn2a,
Nipal2, Cftr, Myrf, Nhlrc3, Pif1, Mobp, Obi1, Tmem184b, Arb2a, Dusp12, Magi2, Tanc1, Dab2ip, Avl9, Ruvbl1, Zfp688, Psmd9, Nr2c2ap, Limd2, Kpna6, Agxt, Mettl27, Jmjd8, Mrs2, Psmd6,
Cdc50a, Dctn1, Fank1, Dph5, Grin2c, Vps45, Eif4e3, Uhrf2, Polr3k, Zbtb8b, Chn1, Nit2, Lrrc42, Got1l1, Rhbdd3, Sos1, Pigg, Adamts10, Sidt2, Nin, Ifrd2, Ski, Sclt1, Nudt6, Aplp2,
Prr18, Man2b1, Tmem82, Cd300lg, Sec24a, Zdbf2, Tbc1d10c, Fbxl19, Khk, Myo1d, Cox5a, Engase, Rassf7, Notch1, Zbtb43, Tatdn3, Glrx, Srcap, Zar1, Ppip5k2, Aifm3, Cx3cl1, Gm9978, Cilk1, Pstpip2,
Sqstm1, H2bc14, Tgfbr3, Kpna2, Lrch2, Gm266, Ciao2a, Arl13b, Nr4a3, Jam3, Prr23a3, Nupr1, Celsr2, Birc7, Lrrk1, Shisa6, Emilin1, Pwwp3b, Usp24, Bend6, Ddx27, Suv39h2, Enox2, Evi5l, Prmt2,
Asb7, 2310057M21Rik, C1qtnf1, Sumo3, Ribc2, Xndc1, Folr1, Lrrd1, G6pdx, Ttf2, Taf1, Cd63, Nol3, Fzd4, Ptger1, Rnf135, Ca3, Zranb3, Eif4e1b, Trim15, Serp2, A730061H03Rik, Gosr1, Spring1, Tpm3,
Wdr24, Brcc3, Cdc40, Tbx15, Alpl, Tssk6, Plat, Ghrh, Mob2, Wdr37, Lemd1, Ddit4l, Pebp1, Acat1, Scaf1, Wsb2, Tmem128, Pik3c2a, Soat2, Sec14l3, Vkorc1, Jrkl, Eif2s3y, Rab3c, Dynlrb2,
Lrrc8c, Bahcc1, Thap2, Tceal3, 6330409D20Rik, Etfbkmt, Fam229b, Adat1, Cfap45, St3gal4, Plod3, Sdr42e1, Rab4b, Strbp, Tcaf1, B230307C23Rik, Creb1, Ttc8, Vcf2, Vps11, Nfyc, Parpbp, Isoc1, P4ha2, Zfp668,
Ash2l, Trappc8, Homez, B3gnt5, Nkd1, Plekha5, Pnpla6, Tnip1, Katnal2, Cpsf3, Cutc, Bmpr2, St3gal3, Ano2, Klhl42, Cby3, Iah1, Lpar6, Lasp1, Rbbp5, Tmbim4, Igsf3, Was, Myo1c, Scn4b,
Gdi2, Rnf14, Dnai2, Cspp1, Zfp101, Rras, Yju2, Cnnm3, Pros1, Mrpl34, Rbm42, Elfn2, S1pr2, Cnksr1, Sh2b1, Kif13b, Nt5dc3, Wdr33, Larp7, Mtif3, Mks1, Champ1, Nkapd1, Trub2, Thrb,
Izumo4, Gstt1, Rtn3, Caap1, Hemk2, Kndc1, Arl6ip1, Enkur, Serpinb9, Cog2, Maged1, Fam163b, Gtf3c5, Senp3, Grn, Fpgs, Tdrd6, Emid1, Mdh2, Pcdh9, Cenatac, Emd, Kif6, Tsn, Lancl2,
Dtnb, Inpp5e, Myo5c, Itga10, Asah1, Arhgef37, Renbp, Ddias, Sacm1l, Cog4, Ddx23, Ticam2, Pfkfb2, Zfp952, Pate2, S100a16, Arl5b, Znhit2, C2cd2l, Plekhg5, Adrb2, Tapbpl, Smpd2, Krt17, Abcb10,
Casp4, Lrif1, Kyat1, Smg1, Gsk3b, Mns1, Btg2, Mief1, Mrpl9, Nrg2, Uchl1, Smo, Afg2a, Eeig2, Acad12, Pias1, Ninj1, Arhgap23, Wnt10a, Armc8, Larp4, Mei1, Manf, Nnt, Fut1,
Tom1l2, Syt1, Adgrg2, Eci3, Elac1, Rnf26, Fbxo22, Syde1, Pcyt2, Lmo3, F5, Mogs, Coq2, Tent5d, Tbcb, Zscan20, Prkaa1, Cracd, Alox12e, Idua, Rars1, Kri1, Mical2, Rnft2, Rap1a,
Ajuba, Cpe, Rnf122, Ak8, Hdac1, Rack1, Meis3, Zmym6, Zmynd8, Rgs8, Ntrk2, Plekhg6, Fzd7, Lck, Rab32, Tanc2, F12, Mapk4, Zfp985, Phf12, Micu2, Prr19, Anapc1, Napb, Insrr,
Ppp1r9a, Gmps, Ptgis, Parp11, Kcnq5, Lsm5, Shisa2, Cfap77, Tmem200c, Gna12, Gfra4, Cd164l2, Gem, Gtf3c3, Sycp2, Elavl1, Snupn, Hydin, Mcf2, Otub2, Pcyt1a, Ralgapb, Basp1, Lmo2, Tex2,
Nfatc2ip, Gabbr1, Shisa5, Rab34, Galk1, Clcn5, Pot1b, Ercc6, Fbh1, Il10rb, Gm28043, Zfp655, Ostf1, Oxld1, Osgepl1, Aggf1, Sf3a2, Ago3, Gba2, Sh3tc1, Dnajb6, Gm4779, Pou5f1, Lnpk, Btaf1,
Igf2bp2, Ap3s2, Fancm, Mmut, Barhl1, Lrrc56, LTO1, Msx2, Srm, Gale, Prrc2c, Mafg, Osbpl2, Ikzf3, Gtpbp6, Scrn3, Rapgef1, Cxxc4, Slc35f1, Uqcrc1, Cyp2t4, Gorasp1, Tbc1d8, Ankfy1, Abl2,
2010315B03Rik, Pcdhga3, Mc1r, Tmem80, Cldn7, Pik3r1, B4galt6, Fbln5, Maco1, Ankmy2, Dnd1, Fbxl20, Casz1, H2-T23, Rps6ka2, Mroh8, Pcdhac1, Psmg3, Mpp7, Wbp11, Emx2, C8g, Utp11, Cmpk2, Braf,
Gnl3l, Rnh1, Mtch1, Alkbh4, Patl1, Il21r, Dusp5, Nuggc, Svs5, Cdh2, Ccdc85a, B4galt5, Ciapin1, Pou2af3, Rad54b, 4933430I17Rik, Stmn2, Meis1, Cltc, Pcnx1, Fbxl7, Rps3, Vps16, Adcy2, Lrrc61,
Ankrd6, Bsg, Map3k8, Gpank1, Ntpcr, Arhgef10l, Arpc5, Hus1, Dnase1l1, Ufc1, Pitpnm1, Lrrc28, Vps13a, Pag1, Fah, Pak1, Lpar1, Rarg, Syngr2, Rbm26, Cmtm7, Bzw1, Polr1a, Tbc1d7, Bcl11b,
Cstf2, Sfrp4, Pfkfb4, Chd8, Ackr3, Liph, Atp6v1a, Atg14, Abcc8, Rad51d, Dusp26, Pstpip1, Sox7, Rec114, Gm6658, Capza1, Klhdc10, Vps54, Timm10, Zfp65, Man2c1, Ncln, Erap1, Abcb1a, Bspry,
Pcdhb11, Taf11, Gm14326, Sox21, Lsm12, Cep104, Dpf1, Rc3h2, Cd79a, Slc68a2, Ddx3x, Gm10295, Steap1, Apc, Exosc7, Alg12, Pla2g4e, Ninj2, Bbc3, Bpgm, Epc2, Fzd1, Tacr1, L3mbtl2, Pms1,
Gprin3, Uqcr11, Slc29a4, Lgals3, Tmem248, Phtf2, Elf5, Cngb1, Ndufa3, Slc35g1, Ildr2, Crb3, Zfp638, H2ax, Senp5, Tubgcp4, Aurkaip1, Klf15, Zfp945, Chaf1a, Gm9945, Cox5b, Rgs9bp, Kirrel1, Spryd7,
Rnf4, Ap1m2, Skp2, Rimkla, Hoga1, Gapvd1, Gpr63, Endou, Neu3, Fuca2, Ngdn, Mrm3, Foxm1, Eif4a3, Nuf2, Peg12, Mri1, Slc16a1, Mras, Gm20521, Ly6k, Shcbp1, Gm26620, Tmem147, Cfap97,
Senp8, Mgat1, Lnx2, Chrna4, Rgs16, Popdc2, Chp1, Ube2r2, Ndufa2, Vash2, Mllt11, Atg13, Ssh2, Prdm14, Ino80b, Ikzf2, Zfp760, Sppl2b, Lrtm2, Six4, Ppfia1, B3gnt7, Pdss2, Erlin1, Slit3,
Ca4, Dop1b, Mxd1, Sord, Pak2, Tpd52l1, Opa3, Stxbp5, Zc3h14, Plpp3, Daam1, Tmem168, Gstcd, Ercc8, Ddx17, Mtss2, Mdga2, Paxbp1, Sp2, Tor2a, Zfp658, Rnf113a1, Wdr82, Atp2b1, Rbm15b,
Relt, Zfp1005, Ccdc110, Tfcp2, Gm3739, Armc10, Ric1, Ccdc83, Lypla2, Hs6st1, Uqcrq, Txnrd1, Vgll3, Bin2, Atp8b2, Yipf6, Cstdc2, Nob1, Ik, Pou2f1, Stab1, Fbrsl1, Mafb, Usp37, Sugt1,
Arl16, Cmc4, Tmem185b, Kcnb1, Gm21981, Gm20661, Hmgcl, Ppp1r21, Klhdc3, Prpsap2, Ddx56, Pspc1, Gorab, Nptx1, Kif26b, Wee1, Rb1, Nup188, Hebp2, Azi2, Gm15217, Timm17b, Rfc5, Arhgef2, Tmem129,
Bola2, Epha4, Antkmt, Fst, Diaph2, Htr4, Ogdh, Enah, Casp9, B3galnt1, Lgr5, Sppl2a, Napg, Lrriq3, Pdss1, Tmem35b, Zdhhc16, Tagln2, Rbm4b, Bdh2, Lypd6b, D330020A13Rik, Mast4, Med21, Togaram2,
Ap1b1, Cdc16, Stk25, Uqcrfs1, Stk33, Thap4, Spin2c, Nup107, Piwil1, Cers2, Ndufb11, Hgh1, Aanat, Gle1, Mthfd2l, Ppp3cb, Smndc1, Lypd4, Nagk, Ier2, Oxnad1, Rpl10a, Lsm1, Itprip, Usp25,
Ufl1, Fbxo32, Lonp2, Kdelr1, Zw10, Serpinb5, Ube2n, Kdm7a, Asb3, Trim71, Gm3411, Tuba1a, Me1, Rpl12, Tpmt, Lrmda, A930002H24Rik, Mgam, Bscl2, Slc25a27, Adamts5, Wdr81, Mtbp, Atp8a2, Ccbe1,
Abhd14b, Slc15a4, Vwa1, Dgkh, Exph5, Celf2, Ap5s1, Prdm10, Tbx20, Aox1, Yars1, Map2k4, Or11m3, Slc35c1, Rgs6, Nopchap1, Hspe1, Ndufaf3, Pcna, Hcn4, Dpy19l4, Arhgdig, Map6d1, Eya2, Slc6a13,
Cdk5r1, Vldlr, Wnt2, Klc3, Cers3, Nars1, Srp14, Lrrk2, Nup43, Tesc, Xtbd1, H2ac10, Rnf11, Prn, Limk2, Ubl4a, Ptpn4, Stimate, Hipk1, Drc1, Hoxc4, Atp6v0b, Chaf1b, Arhgef39, Zfp747,
Zwint, Dnajc15, P2rx4, Abcd3, Eif2s1, Haus1, Gdap1l1, Galr2, Etnk1, Gm20696, Nr1h3, Gatc, Rpl13, Recql, Cebpg, Papola, Sympk, Paqr8, Mtcl3, Ctsa, Zfp982, Yy2, Gm8113, Got1, Itpr1,
Jmy, Arhgap45, Flot1, Adamts19, Itpk1, Mpv17l, Tspan31, Fam168a, Rspry1, Gas1, Atn1, Rnf167, Mvb12b, Ss18l1, Nceh1, Flii, Xk, Cpsf4, Nphp3, Mgat3, Mrps34, Ssc5d, Prcd, Apex1, Fem1b,
Msh4, Dcp2, Rps29, Tmem120a, Slc25a5, Ap5m1, Nmral1, Ddx1, Mtmr14, Med14, Emp2, Kcnk3, Tet1, Aurka, Atp5f1b, Tlk2, Dnajc5, Plekha8, Zfp948, Rbm47, Nemp2, Gatd1, Styxl1, Prkcz, Zkscan17,
Eps8, Magea14, Spmip8, Vopp1, Mycl, Golga1, Spcs2, Tesmin, Zfp57, Epc1, Slc35a2, Fmn2, Sec13, Nop53, Pdia3, Sdcbp2, Alg13, Safb2, Mlkl, Tbc1d4, Cobl, Fem1a, Oacyl, Dnajb1, Med25,
Iqgap3, Cdc42ep1, Ptgr2, Adamts6, Oas1c, Vta1, Crispld2, Piezo1, Ppp6c, Zc2hc1a, Mpv17, Cemip, Sptlc2, Amdhd1, Klhl23, Rfesd, Kdg4, Ebna1bp2, Baz2b, Ndufs3, Ddx52, Cdk20, Rhoa, Tc2n, Slc38a7,
Gli3, Lhx2, Cgref1, Rbp2, Arfgap1, Inpp5f, Dpp8, Psmd14, Gm43738, Acvrl1, Tekt1, Mink1, Mex3d, Trpc7, Fam221a, Ddx11, Kif2a, Prss44, Ccdc172, Kiaa0895, Sh2b3, Cntnap5c, Rock1, Reps1, Taf6,
Clec12a, Dhx36, Ncapd2, Slc12a7, Bach1, Incenp, Sh2d6, Serpinb9b, Ren1, Nfkbiz, Klhl14, Zranb2, Phf2, Nmrk1, Gm14548, Slc7a5, Zfp300, Sike1, B4galnt2, Mboat2, Smtn, Slc12a2, Neurl3, Polr3e, Arhgap44
